Organism: Homo sapiens
Source: Enrichr library Rummagene signatures
Set type: gene sets mined from supplementary tables of open-access papers
Resource: https://rummagene.com/

Labelled up (173):
ACSL4 AMOTL1 ARL14 ATPSCKMT ATXN1 BBOF1 BBS1 BECN1 BICD2 BMP5 BTG3 C2CD2 CARD10 CASP7 CBFA2T2 CDK14 CDS2 CEP112 CEP128 CEP20 CFAP184 CFAP300 CFAP36 CFAP43 CFAP70
CNTLN COL5A1 CPT1B CREBL2 CREBZF CYP1B1 DCP2 DDHD1 DENR DNAI3 DNAI7 DPYD DRC9 DSC3 DYNLRB2 EGF ELP1 EMC6 EMILIN2 ENC1 EPHB1 ERBB4 ERLIN2 EXO5 FAT4
FKRP FLRT2 FMC1 FMC1-LUC7L2 FNBP1 FOXP2 FSIP1 FUT4 G3BP2 GAD1 GANAB GAP43 GLE1 GOLGA2 GPATCH2 GPM6A GREM1 GXYLT1 HABP4 HS2ST1 HSDL2 ICMT INTU ITGB8 JMY
KIAA1217 KIF9 LCOR MAGI2 MAP2 MAPK6 MBD5 MCRIP2 ME1 MED11 MEOX1 MESD MSRB3 MTM1 NAPEPLD NES NFIB NIBAN1 NLK NME5 NMNAT1 NOLC1 NUDCD3 NUP58 ODAD4
OGA OGFR OGT OTUD3 PAPSS2 PCDH10 PCDH9 PCNX3 PDK4 PGM2L1 PHACTR2 PHF10 PHLDA1 PI4K2A PIPOX PLEKHB2 POLR2D PPM1A PRKAA2 PRPF38B PRSS23 RAB39B RIT1 ROBO2 RPGRIP1L
RSPH1 SCN2A SESN3 SETD7 SLC33A1 SOBP SRGAP2 ST6GALNAC5 STAU2 STX12 SULF1 SYNM TANC1 TCF3 TDO2 TFPI TGFBI TOMM22 TPK1 TPM4 TRAK1 TTC9C TUFT1 TVP23B TVP23C
TVP23C-CDRT4 UBE3A WBP4 WDR19 WDR35 ZFP90 ZFYVE21 ZKSCAN1 ZNF107 ZNF208 ZNF267 ZNF354A ZNF605 ZNF629 ZNF652 ZNF664 ZNF729 ZNF791 ZNF880 ZNF91 ZNF99 ZSCAN29 ZW10

Set: PMC4432801-table 1.xls-up-Ensembl
Study: PMC4432801
